Category: Signaling: lipid: phospholipase B
Species: Caenorhabditis elegans
Database: WormCat

Genes (13):
- F09B12.3 (Putative phospholipase B-like 2)
- F09C8.1 (Triacylglycerol lipase)
- F13H8.11 (Lipase_GDSL domain-containing protein)
- F36A2.9 (Lipase_GDSL domain-containing protein;SGNH_hydro domain-containing protein)
- R07B7.8 (Lipase_GDSL domain-containing protein)
- R07B7.9 (Lipase_GDSL domain-containing protein)
- T19D7.7 (Lipase_GDSL domain-containing protein)
- W02B12.1 (Lipase_GDSL domain-containing protein)
- Y37D8A.2 (Putative phospholipase B-like 1)
- Y40B10A.9 (Lipase_GDSL domain-containing protein;Phospholipase B1, membrane-associated)
- Y54F10AM.8 (Putative phospholipase B-like 3)
- Y65B4BR.1 (Lipase_GDSL domain-containing protein)
- Y73B6BL.37 (Lipase_GDSL domain-containing protein)
